negative regulation of intracellular protein transport (GO:0090317)
Homo sapiens, miEAA, GO Annotations indirect mature

microRNAs (28):
- hsa-miR-6745
- hsa-miR-3689b-3p
- hsa-miR-383-3p
- hsa-miR-30b-3p
- hsa-miR-30c-1-3p
- hsa-miR-887-5p
- hsa-miR-3913-5p
- hsa-miR-1273h-5p
- hsa-miR-6513-5p
- hsa-miR-6779-5p
- hsa-miR-6799-5p
- hsa-miR-149-3p
- hsa-miR-30c-2-3p
- hsa-miR-6780a-5p
- hsa-miR-6785-5p
- hsa-miR-6788-5p
- hsa-miR-6514-3p
- hsa-miR-3165
- hsa-miR-7106-5p
- hsa-miR-3689c
- hsa-miR-363-5p
- hsa-miR-6811-3p
- hsa-miR-4728-5p
- hsa-miR-3122
- hsa-miR-3689a-3p
- hsa-miR-214-5p
- hsa-miR-450a-1-3p
- hsa-miR-6883-5p
